Organism: Homo sapiens
Source: ChEA3, GTEx co-expression library
Content: the 300 genes whose expression follows the factor's most closely across GTEx samples

Co-expressed genes (300):
DGAT2L6, AADACL3, AWAT2, ELOVL3, SEC14L6, KRT79, PM20D1, AWAT1, G6PC2, SLC30A8, INS, PNPLA5, GCG, KCNK16, ALOX15B, HSD3B1, ACSM6, IMPA2, GPR119, GRPR, IL22RA1, SHISAL2B, PDX1, CERS4, BICDL2,
PNLIPRP3, COMTD1, CPA1, SPRR4, CST6, PDCD4, CARD18, CTRB2, IAPP, MAGEB17, CPB1, FADS2, CEL, AATBC, KLK1, CELA3A, RBPJL, SCTR, KIRREL2, ANXA4, TRPV6, PRSS3, SPINK1, GP2, CFTR,
GGT6, PNLIPRP1, PRSS1, ALDH3B2, CTRB1, SRD5A1, CLPS, KRT9, MNX1, TMEM254, RAB3D, TM7SF3, SYCN, CPA2, ESRP1, SYTL1, ERICH5, CTRL, PLA2G1B, LINC01829, XPNPEP1, POLR1D, ANXA9, SERPINI2, TLCD1,
CELA3B, CTRC, BHLHA15, CALML3, CPA4, LINC00339, RPS5, RHOXF1P1, KDF1, SMARCD2, SLC43A1, CFC1, TPST2, FBXW12, PARD3, NR5A2, CELP, MYCL, EIF3D, NECTIN1, WDFY2, CUZD1, ELOVL1, EEF1B2, PRSS16,
PKHD1, LARGE2, CELA2A, ARPIN, FAM3B, HOMER2, AQP12B, VPS51, SEL1L, ERP27, TMEM134, ZNF706, FBXL8, MNX1-AS2, SACK1F, LGR4, CELA2B, TMED3, FAAH2, PTF1A, PLEKHH3, GRHL2, SACK1H, TMED11P, AHNAK2,
REG1A, APRT, OSBPL2, LAD1, ACOX3, CERS3, SGPL1, ERO1B, GMNN, SLC38A5, CHRM3, ESRP2, NEURL3, GJB5, IQANK1, PNLIP, SLC39A5, PDIA2, TMEM79, HSD17B8, CRB3, PXMP4, TECPR1, DCTN2, SLC30A2,
NKX6-1, RAB25, DNASE1L2, NHSL3, CLPSL2, ZNF524, COL4A6, GPR87, NOA1, KCND3-IT1, SLC27A4, PPP1R14B, CAPN1, PKP3, RAB38, GUCA1C, EI24, TMEM184A, MNX1-AS1, RPL18A, SDR42E1, LINC01238, IL20RA, GID8, RFX6,
WDR91, PSMD6, IMPDH2, SLC61A1, CHMP4C, PROM2, GRB7, CLDN10, SULT2B1, GLTP, AMY2B, ARF5, ELMO3, CAPNS2, NOB1, TMEM97, GOLPH3L, LINC02532, SRPRB, C6orf132, LINC00885, TSNARE1, MAPK13, NAA16, AQP12A,
NIPAL1, TIMCC, SRP68, ANKRD62, UCN3, SACK1C, RPS6KB2, CBLC, PLPP6, LFNG, SDC1, CYP4F22, CYP2R1, HNRNPA1P33, LINC01237, CDH1, OR7E91P, ELOVL4, EIF4EBP1, LYPD3, FAR2, RPL41, TRAF7, SERPINB5, SCEL,
PLXNA2, CCDC120, GJB3, PIGC, CYB561D1, EVPL, RPL36, RETREG3, ARHGEF19, TENT5B, ZNF710, SLC7A1, MVK, IGFL2, ARSL, ZNF561, MICALL1, MC5R, UBE4B, LHFPL5, ENKD1, PRRG2, RPS28, RPL35, SLC50A1,
CDCP1, SH3YL1, KMT5A, VAMP8, WLS, TMED6, EPHA1, RNF186, SPINT1, RPL29, STAP2, KSR1, DEGS2, BNIPL, P4HB, TACSTD2, PGLYRP3, GRHL3, UBIAD1, TC2N, CRYBG1, VAV3, NLRX1, SACK1G, ZBTB7B,
ACAD9, PUSL1, IL20RB, KLK11, TMEM238, DCDC2, EPHX3, RARG, KCTD15, NPHS1, AQP8, ADCK2, TRIM29, SH2D3A, CLCA2, HMGCR, PKP1, EIF3B, REG1B, EIF6, CDC42BPG, GATM, PDE6A, CD1E, PSAPL1

Transcription factor: OLIG3 (oligodendrocyte transcription factor 3)
